Organism: Homo sapiens
Source: ChEA3, ARCHS4 co-expression library
Content: the 300 genes whose expression follows the factor's most closely across public RNA-seq samples

Co-expressed genes (300):
ETFA, TRAV34, PSMA7, TOM1, S100A11, ATP6V0E1, CDK7, CD53, PLP2, NIPA2P5, BCAP31, ADRM1, EIF6, OR2V1, ATP6V0B, AUP1, MYDGF, FTL, ARPC4, TRAPPC3, PSMB3, SYNGR2, RHOG, PSMA5, SPTAN1,
ARHGAP21, ALOX5AP, KIF1B, POLD4, TSPO, ATP9A, PSMD8, GSDMD, IFI35, SSR2, PPP1CA, GRPEL1, MACF1, SLC25A5, EIF3I, TYROBP, MSRB1, WASF3, RER1, PHB1, NINJ1, PRELID1, CACNG7, SIGLEC9, ZNF511,
BID, ATP6V1F, PTPRD, MRPL24, PTPRS, SCRN1, ABI2, GSTK1, FCGRT, HM13, SDHB, CIB1, HAX1, MGAT1, GPR108, CYBA, PILRA, APP, TRIM2, GPX1, PRR13, MTURN, SQOR, MPDZ, NR2C2AP,
ARHGEF12, KIF1A, SCO2, QKI, MDH2, ZNF532, CXCL16, MAP2, AGAP1, MEGF8, CLIP3, SCAMP3, IFI30, NLGN2, TMBIM6, PSMD13, MYO1F, ANK2, PSD3, GSTO1, CD4, PEPD, RAB6B, NFE2L2, CAPG,
MRPS18B, NOP16, NANS, YIF1A, TALDO1, SEPTIN3, GALT, ORMDL2, RNASET2, MYH10, TAP1, DCLK1, CKLF, SNU13, B3GAT1, GTF2I, APRT, CSNK2B, BRMS1, SPTBN1, ZDHHC12, DHRS7, EMG1, LMAN2, AFDN,
FCER1G, FAM131B, RAB5C, CLSTN1, HIGD2A, EFHD2, ADGRL1, PSMF1, GLIPR2, GABBR1, MAPK8IP1, TGFBR3, SLC43A3, PBX1, CD68, CTNND2, TRAV26-1, PRRT2, KIF3C, ANXA5, CYTH4, CD14, TUFM, SCAMP2, PSIP1,
GMIP, GNAO1, AKAP11, PPP4C, NCKAP1, RIMS3, KIF5C, CLASP1, PSME1, KIF5A, LAPTM5, NLK, TPM3, MAP1A, SLC11A1, PSME2, IFRD2, TAOK1, BRSK2, TMEM179B, CD58, CLIC1, ELOVL1, ARHGEF9, ASL,
HLA-E, BRSK1, ARF1, GRIK5, DYNC1H1, BRI3, PAFAH1B1, HCK, COPE, SV2A, MRPS18A, OAZ1, ATP5MC1, ESRRA, SNRPB, JAGN1, C5AR1, NCAM1, EMP3, LGALS9, PSMB10, COA4, NRXN2, NDRG4, CDH2,
AGTRAP, TTC38, COMMD5, SECISBP2L, CADM2, RBFOX2, CLIP2, DAP3, HECTD4, BPTF, DNM1, LYPLA2, HSD17B10, WDFY3, RUFY3, ALG3, CISD3, PRRC2B, TMOD2, TCIRG1, AURKAIP1, JPH4, SEC13, RPS6KA1, PSMB8,
DST, ECHS1, FPR1, SYNGAP1, LSM10, SPTBN2, HIPK2, COMT, TYMP, ABT1, HLA-A, TNFRSF1B, SF3B5, TRAV8-5, PSME3, CNKSR2, CADM4, ARPC3, TWF2, ZBTB7B, KIAA1549L, ITGB2, CLASP2, LRRC25, SLC25A19,
KCNA2, INTU, PLEKHO2, ADGRL2, IFNGR2, COX4I1, UQCRC1, SDHD, MRPL12, UPP1, SHC3, SCAMP5, MRPS7, NIPA2, ZNF608, RAPGEF5, DDX39A, HSD17B11, CYB561D2, MRPL49, ADGRL3, BLTP1, RAC2, DPYSL3, TNKS,
TOMM22, SLC7A7, ISG20, MED8, RRP7A, BOLA2, FAM168A, NAA10, TIMM17A, TNFRSF1A, AUTS2, TIMM17B, TNFRSF14, PSMB5, COL4A5, PTAFR, CADM3, KALRN, CCR1, NAXE, NOP10, SPR, BAK1, AP5B1, TXN2

Transcription factor: MLX (MAX dimerization protein MLX)
